Organism: Homo sapiens
Source: Probes & Drugs

Targets (4):
- CCR3 (C-C motif chemokine receptor 3): biochemical pActivity 9.15
- SLC6A2 (solute carrier family 6 member 2): biochemical pActivity 5.83
- SLC6A3 (solute carrier family 6 member 3): biochemical pActivity 6.8
- SLC6A4 (solute carrier family 6 member 4): biochemical pActivity 6.78

Compound: PD083344
